Organism: Macaca mulatta
Source: Gene Ontology annotations
Aspect: molecular function
Evidence codes: IBA biological aspect of ancestor; IEA electronic annotation

Genes annotated directly (6):
- EXD2: enables, IBA; IEA
- ISG20: enables, IEA
- MEIOB (meiosis specific with OB-fold): enables, IBA; IEA
- POLE (DNA polymerase epsilon, catalytic subunit): enables, IBA
- POLG (DNA polymerase gamma, catalytic subunit): enables, IBA; IEA
- TATDN3 (TatD DNase domain containing 3): enables, IEA

GO term: single-stranded DNA 3'-5' DNA exonuclease activity
Catalysis of the sequential cleavage of mononucleotides from a free 3' terminus of a single-stranded DNA molecule.
Identifier: GO:0008310
Synonyms: single-stranded DNA 3'-5' exodeoxyribonuclease activity
Parent terms: is a 3'-5'-DNA exonuclease activity; is a single-stranded DNA exodeoxyribonuclease activity
